Organism: Homo sapiens
Source: miEAA, GO Annotations indirect mature

microRNAs (26):
hsa-miR-30a-5p hsa-miR-215-5p hsa-miR-155-5p hsa-miR-6769b-5p hsa-miR-6756-5p hsa-miR-3916 hsa-miR-4768-3p hsa-miR-1266-5p hsa-miR-6876-5p hsa-miR-1293 hsa-miR-3125 hsa-miR-6766-5p hsa-miR-4433a-3p hsa-miR-6859-5p hsa-miR-21-5p hsa-miR-6745 hsa-miR-4518 hsa-miR-26b-5p hsa-miR-4476 hsa-miR-6880-5p hsa-miR-3664-3p hsa-miR-192-5p hsa-miR-363-5p hsa-miR-6769a-5p hsa-miR-6748-5p
hsa-miR-4483

microRNA set: positive regulation of interleukin-18-mediated signaling pathway (GO:2000494)
